Gene set: SNU-423
Species: Homo sapiens
Database: Harmonizome dataset COSMIC Cell Line Gene Mutation Profiles
Set type: cell line
Association: gene-cell line associations by mutation of gene in cell line
Measurement: gene mutation by data aggregation

Genes (524):
AASS, ABCA12, ABCA13, ABCB11, ABCB8, ABCC12, ABL1, ACBD3, ACOX3, ACSS1, ACTR1B, ACTR3, ADAMTS14, ADAMTS19, ADAMTS7, ADAMTSL1, ADCK1, ADGB, ADGRF2P, ADGRG4, ADGRL2, ADORA2A, ADRA1B, AFAP1L2, AFDN,
AFF2, AGPAT4, AGTPBP1, AHCTF1, AKAP3, AKAP6, AKT3, ALMS1, ANGPTL5, ANKRD11, ANKRD24, ANKRD27, ANKRD30A, ANKRD31, ANP32D, ANPEP, AOX1, AP5M1, APC, APOBEC3F, ARHGAP6, ARID1A, ARID1B, ARMC2, ARMCX6,
ASB7, ASIC3, ATG2A, ATG2B, ATP13A2, ATP1A2, AURKA, AVPR2, AXIN1, BAZ1A, BAZ2A, BBS12, BCL6B, BEAN1, BEST2, BTAF1, CACNA1A, CADPS, CALCR, CAPG, CAPN1, CARD10, CARS1, CCDC127, CCDC141,
CCDC47, CCT7, CD1B, CD209, CDC27, CDKL2, CELA3B, CENPF, CENPP, CEP290, CEP295, CEP89, CERS4, CFAP184, CFAP57, CFAP74, CFH, CFTR, CHCHD5, CHMP1A, CHRM2, CHST10, CHST3, CLNK, CLUL1,
CNOT8, CNP, COL11A2, COL17A1, COL1A2, COL20A1, COL2A1, COL5A3, COLGALT2, CP, CPAP, CPEB2, CPNE5, CPSF2, CR1, CRHR2, CROCC, CRYGB, CRYL1, CSMD1, CUX2, CYLC1, DAG1, DCAF1, DCP1A,
DDIT4, DDRGK1, DENND1A, DEPDC1B, DHRS3, DHRS7, DHX15, DISP2, DLX3, DMBT1, DMPK, DMXL2, DNAH11, DNAH14, DNAH9, DNAJB7, DOC2A, DOCK10, DOCK3, DPP8, DPPA2, DUOX2, DYNC1I1, DYNC1I2, DZIP1,
ECH1, EDN3, EEF1AKMT2, EEFSEC, ELAC1, ELF3, ENC1, EP400, EPB41L4A, EPHB2, EPHB6, EPHX1, ETV5, EYS, FAIM2, FAM149A, FAM90A1, FANCA, FAT2, FAT3, FBN1, FBN2, FCGR1A, FGA, FGL2,
FLII, FLNB, FLT1, FMN1, FMN2, FMNL2, FMO6P, FNBP4, FNTB, FRAS1, FRYL, FUT8, GAD1, GALK2, GANC, GC, GHSR, GLI1, GLRA3, GPHN, GRIA1, GRIN2B, GRM4, GTF3C3, H1-2,
H3C2, HAVCR2, HCN1, HECTD1, HELZ2, HERC1, HLA-C, HOOK2, HRNR, HSP90AB1, HYDIN, ICAM1, ICE1, IL4, IQGAP1, IQSEC1, IRAK1BP1, IREB2, ITIH1, ITPR3, JADE2, KANK1, KAT6B, KCNK10, KCTD9,
KDM4E, KDM5A, KEAP1, KIAA1549, KIAA1671, KIF18B, KIF1B, KIF26A, KIF3B, KIF6, KLK7, KNG1, KRT1, KRT4, KRT82, KRTAP19-5, KRTAP9-3, KSR2, LAMA1, LAMA2, LAMA3, LAMC3, LARP1B, LARS1, LGR6,
LILRB1, LILRB5, LIMD1, LRP4, LRP5, LRRIQ1, LRRTM4, LYSMD1, LYZL2, LZTS1, MACF1, MAGI1, MAMSTR, MAP1A, MAP3K6, MAP4K5, MARCHF6, MASP1, MCTP2, MED1, MED13, MEFV, MEGF11, MEOX1, METTL8,
MFSD1, MIIP, MINAR1, MIOS, MMRN1, MUC12, MUC17, MUC4, MUC5AC, MUC5B, MYO18B, MYO1B, MYO1G, MYO5B, MYOM1, MYPN, NACAD, NAV3, NCAN, NCKIPSD, NEB, NLGN2, NOX3, NR1H2, NRN1,
NSF, NUDT19, NUTM2F, OAS3, OGFR, OLFML1, OPA1, OR10H3, OR10K2, OR1L3, OR2AG1, OR2B3, OR2V2, OR4C6, OR4K15, OR51V1, OR5L2, OR6C3, OR8I2, OR9G1, OTOF, OTOS, OTX1, P2RY2, PACSIN3,
PADI1, PADI2, PALM, PALM2AKAP2, PAN2, PARP15, PAX1, PCDH11X, PCDHB11, PCDHB2, PCSK4, PDE5A, PDS5B, PDXP, PDZD2, PHACTR1, PHC1, PHRF1, PIEZO2, PIK3R4, PKHD1L1, PLA2R1, PLAAT3, PLB1, PLBD2,
PLCE1, PLEKHG2, PLXNC1, PNP, POC1A, POLA1, POLR1E, POU2F2, PPP1R9A, PPP2R3A, PPP3R1, PRDM1, PREX2, PRKAG2, PRODH2, PRPF3, PRPF8, PRUNE2, PSG2, PSMB9, PSME3, PTBP1, PTGIS, PTPN2, PTPRK,
PTPRN2, RAC1, RASGRP1, RBL1, RBPMS2, RDH11, REEP3, RFWD3, RGMB, RHO, RIN2, RNF43, RPGRIP1, RPL23, RPL29P12, RPS16, RPS6KA5, RSPH3, RUBCNL, SAMD9L, SCN7A, SEC24D, SEMA3A, SEPTIN8, SETDB1,
SGSM2, SH2B3, SH3GL1, SHC4, SHOX2, SIGLEC1, SIGLEC5, SIGLEC7, SKIC3, SLA, SLC10A1, SLC1A1, SLC20A1, SLC25A47, SLC26A5, SLC2A9, SLC39A5, SLC6A6, SLCO1B1, SLIT2, SMC4, SMG5, SMURF2, SNPH, SNRNP200,
SORD, SOS2, SOX10, SPAG9, SPTLC1, SREK1, SRRM2, STAG3, STAMBPL1, STARD13, STEAP2, STIM2, STK31, SUCLG2, SUPT7L, SVIL, SYDE2, SYNE1, SYNE3, SYNJ2, SYTL5, TAL2, TARBP1, TARBP2, TBC1D1,
TEP1, TES, TFDP1, TGFBRAP1, TGS1, THADA, TLR2, TM9SF4, TMC5, TMEM126A, TMEM131L, TMEM132B, TMEM163, TMEM225, TMEM39A, TMPRSS5, TMTC4, TNS2, TOP3A, TP53, TPCN2, TPTE, TRHDE, TRIM17, TRIM37,
TRIO, TRIP11, TRIP13, TRMT1, TRMT44, TRPM5, TRUB2, TTC28, TTN, TULP4, TUT7, TXLNG, TYRO3, TYROBP, UBA6, UBAC1, UBAP1, UVRAG, VAV3, VCAN, VDAC2, VSTM2B, WARS1, WDR20, WDR27,
WDR74, WNK4, WWC1, XIRP2, ZBED4, ZDBF2, ZMYND8, ZNF200, ZNF217, ZNF274, ZNF277, ZNF302, ZNF319, ZNF341, ZNF343, ZNF418, ZNF429, ZNF521, ZNF600, ZNF677, ZNF808, ZNF83, ZNF862, ZNF93
